microRNA set: cell-cell adhesion mediated by cadherin (GO:0044331)
Species: Mus musculus
Database: miEAA, GO Annotations indirect mature

microRNAs (43):
- mmu-miR-122-5p
- mmu-miR-124-3p
- mmu-miR-124-5p
- mmu-miR-129-1-3p
- mmu-miR-129-2-3p
- mmu-miR-129-5p
- mmu-miR-132-3p
- mmu-miR-141-3p
- mmu-miR-149-5p
- mmu-miR-15a-5p
- mmu-miR-17-5p
- mmu-miR-1896
- mmu-miR-1897-5p
- mmu-miR-1904
- mmu-miR-1960
- mmu-miR-212-3p
- mmu-miR-24-3p
- mmu-miR-297a-5p
- mmu-miR-297b-5p
- mmu-miR-297c-5p
- mmu-miR-302c-3p
- mmu-miR-3064-5p
- mmu-miR-3065-5p
- mmu-miR-3085-3p
- mmu-miR-3102-3p
- mmu-miR-324-3p
- mmu-miR-340-5p
- mmu-miR-34b-5p
- mmu-miR-3572-3p
- mmu-miR-362-5p
- mmu-miR-425-5p
- mmu-miR-450b-5p
- mmu-miR-466d-5p
- mmu-miR-466i-5p
- mmu-miR-466k
- mmu-miR-466l-5p
- mmu-miR-5101
- mmu-miR-544-3p
- mmu-miR-574-5p
- mmu-miR-669b-5p
- mmu-miR-7b-5p
- mmu-miR-875-3p
- mmu-miR-9-5p
